Gene group: Cytosolic serine transfer rnas (TRNA-C-SER)
Species: Drosophila melanogaster
Database: FlyBase gene groups
Identifier: FBgg0000409
Parent terms: subgroup of Cytosolic transfer rnas (TRNA-C)
Child terms with annotated genes: Cytosolic serine-gct transfer rnas (TRNA-C-SER-GCT) (6); Cytosolic serine-tga transfer rnas (TRNA-C-SER-TGA) (2); Cytosolic serine-cga transfer rnas (TRNA-C-SER-CGA) (4); Cytosolic serine-aga transfer rnas (TRNA-C-SER-AGA) (8)

Cytosolic serine-gct transfer rnas (TRNA-C-SER-GCT) (6):
- tRNA:Ser-GCT-2-5 (transfer RNA:Serine-GCT 2-5)
- tRNA:Ser-GCT-1-1 (transfer RNA:Serine-GCT 1-1)
- tRNA:Ser-GCT-2-2 (transfer RNA:Serine-GCT 2-2)
- tRNA:Ser-GCT-2-3 (transfer RNA:Serine-GCT 2-3)
- tRNA:Ser-GCT-2-4 (transfer RNA:Serine-GCT 2-4)
- tRNA:Ser-GCT-2-1 (transfer RNA:Serine-GCT 2-1)

Cytosolic serine-tga transfer rnas (TRNA-C-SER-TGA) (2):
- tRNA:Ser-TGA-1-1 (transfer RNA:Serine-TGA 1-1)
- tRNA:Ser-TGA-2-1 (transfer RNA:Serine-TGA 2-1)

Cytosolic serine-cga transfer rnas (TRNA-C-SER-CGA) (4):
tRNA:Ser-CGA-1-4 tRNA:Ser-CGA-1-1 tRNA:Ser-CGA-1-2 tRNA:Ser-CGA-1-3

Cytosolic serine-aga transfer rnas (TRNA-C-SER-AGA) (8):
tRNA:Ser-AGA-1-1, tRNA:Ser-AGA-3-2, tRNA:Ser-AGA-2-5, tRNA:Ser-AGA-2-1, tRNA:Ser-AGA-2-4, tRNA:Ser-AGA-3-1, tRNA:Ser-AGA-2-3, tRNA:Ser-AGA-2-2
